Disease: primary ciliary dyskinesia 7
Species: Danio rerio
Database: Alliance of Genome Resources disease annotations
Description: A primary ciliary dyskinesia that is characterized by autosomal recessive inheritance with chronic respiratory infections, chronic sinusitis, recurrent bronchitis, and pneumonia beginning in infancy or early childhood and has material basis in mutation in the DNAH11 gene on chromosome 7p21.
Identifier: DOID:0110605
Synonyms: CILD7; DNAH11-RELATED CONDITION; primary ciliary dyskinesia 7 with or without situs inversus
Parent terms: is a primary ciliary dyskinesia
Evidence codes: IEA electronic annotation

Associated genes (2):
- dnah9l (dynein, axonemal, heavy polypeptide 9 like): implicated via orthology, IEA based on DNAH11 (Hsa), Dnah11 (Mmu)
- si:dkey-233k19.3 (si:dkey-233k19.3): implicated via orthology, IEA based on DNAH11 (Hsa), Dnah11 (Mmu)
